microRNA set: CCR3
Species: Homo sapiens
Database: miEAA, NPInter mature

microRNAs (10):
- hsa-miR-16-1-3p
- hsa-miR-582-3p
- hsa-miR-409-5p
- hsa-miR-195-3p
- hsa-miR-154-3p
- hsa-miR-503-3p
- hsa-miR-424-5p
- hsa-miR-103a-2-5p
- hsa-miR-15b-5p
- hsa-miR-497-3p
